# regulation of natural killer cell differentiation involved in immune response (GO:0032826)

Organism: Drosophila melanogaster
Source: FlyEnrichr library GO Biological Process 2018
Set type: genes annotated to a Gene Ontology biological process

Genes (13):
- PGRP-LE (Peptidoglycan recognition protein LE)
- PGRP-SC2 (Peptidoglycan recognition protein SC2)
- PGRP-SA (Peptidoglycan recognition protein SA)
- PGRP-SC1a (Peptidoglycan recognition protein SC1a)
- PGRP-LB (Peptidoglycan recognition protein LB)
- PGRP-SD (Peptidoglycan recognition protein SD)
- PGRP-LD (Peptidoglycan recognition protein LD)
- PGRP-LA (Peptidoglycan recognition protein LA)
- PGRP-LF (Peptidoglycan recognition protein LF)
- PGRP-SB1 (Peptidoglycan recognition protein SB1)
- PGRP-LC (Peptidoglycan recognition protein LC)
- PGRP-SC1b (Peptidoglycan recognition protein SC1b)
- PGRP-SB2 (Peptidoglycan recognition protein SB2)
